# Btg2 (BTG anti-proliferation factor 2)

Organism: Mus musculus
Source: RegNetwork

Targets (16):
- Pabpc1l (poly(A) binding protein, cytoplasmic 1-like)
- Zfp36 (zinc finger protein 36)
- Pabpc1l2b (poly(A) binding protein, cytoplasmic 1-like 2B)
- Pabpc5 (poly(A) binding protein, cytoplasmic 5)
- Pabpc2 (poly(A) binding protein, cytoplasmic 2)
- Pabpc4l (poly(A) binding protein, cytoplasmic 4-like)
- Hoxb9 (homeobox B9)
- Cnot7 (CCR4-NOT transcription complex, subunit 7)
- Ngf (nerve growth factor)
- Smad1 (SMAD family member 1)
- Cnot8 (CCR4-NOT transcription complex, subunit 8)
- Smad9 (SMAD family member 9)
- Pabpc6 (poly(A) binding protein, cytoplasmic 6)
- Ier2 (immediate early response 2)
- Pabpc1 (poly(A) binding protein, cytoplasmic 1)
- Pabpc4 (poly(A) binding protein, cytoplasmic 4)
